Supraauricular pit
Homo sapiens, Human Phenotype Ontology gene annotations

Benign congenital lesion of the supraauricular soft tissue consisting of a blind-ending narrow tube or pit.

Identifier: HP:0008606
Synonyms: Pit above the ear; Supraauricular fistula; Supraauricular sinus; Supraauricular sinuses
Parent terms: is a Periauricular skin pits

Genes with this phenotype in their diseases (1):
- TFAP2A (transcription factor AP-2 alpha): branchiooculofacial syndrome (OMIM:113620); Branchio-oculo-facial syndrome (ORPHA:1297, very frequent)
